ZBTB46 (zinc finger and BTB domain containing 46)
Homo sapiens, ChEA3 tissue library, muscle

Content: genes co-expressed with the factor in samples of this tissue

Co-expressed genes (300):
DHDH, PLA2G12B, HLA-G, TPSP2, U82695.5, OR7E11P, LL0XNC01-16G2.1, FOXJ1, CHRNA2, HCG4P8, TMEM95, EVPLL, CRYBA4, CABP2, RP11-751L19.1, OR7E35P, OC90, TEX19, CRYBB2, LGI3, TUBB8P7, KRTAP10-7, NLRP7, TNK1, OBSL1,
ALOXE3, NHLH1, NPBWR1, VCX3A, ZSCAN18, FMR1NB, SLC25A41, TIGD3, HTR3C, RPS5P7, DMRTB1, KRTAP10-4, RP11-529A4.12, RP1-102G20.2, TNN, CFAP144P1, ERICH5, DNMT3L, NANOS2, RP1-37N7.5, HSPA6, DNAAF3, HSPD1P10, THOC6, CCDC187,
HDAC5, CACFD1, AP000593.5, AKAP8L, PNLDC1, SPSB4, CRLF2, ATP2B3, PRSS29P, VCX, DNMT3A, PLK5, RHOBTB2, KRTAP10-3, XRCC6P1, SDK2, HMGB1P26, DHX34, EDN2, ZNRF3, CRAMP1, CIR1P2, MYLKP1, ARVCF, RP11-358N4.3,
TUBB8P8, ACSM1, KLHDC8B, PRDM11, RIPPLY1, DIPK1B, DEDD2, GPR162, CFAP53, KRT78, KLHL25, NEURL1B, MARK1, TBX10, PTH1R, DOT1L, ERBB2, SLC30A3, ZNF436, GJA3, PDE6B, AP000648.6, UNC45B, RADIL, RP11-505O17.1,
FXYD6, BCL9, NUDC, CTNNBIP1, NLGN3, DNAI2, SERPINC1, CCDC8, CTB-60E11.11, MAPKBP1, EXTL3, MTND4P24, MRGPRX2, PPP1R26, NINL, ADGRB2, OR14I1, GATA5, BCAM, KNDC1, BMP7, PPP1R13B, PRR30, ATXN7L3B, LHX5,
ZNF316, NKX2-5, DOC2GP, CHKA, GNAS, ZNF516, MTHFR, SHC2, STOX2, SMO, PRKCZ, COQ8B, CIRBP, RLN3, SMIM10L2A, EDC4, HSPA7, KRT18P3, LRRC4B, ZNF629, ADGRL1, IFNL2, ZNF205, GGA2, FGF18,
FAM222A, PBX2, NKX2-6, RP11-599B13.9, MGAT3, GRAMD4, MTND5P11, IRX4, CRACR2B, TMPRSS9, KCNJ5, HCN4, IGSF3, GSE1, PTPRD, TCERG1L, SPHKAP, SGSM2, NSG2, CERS4, GOLGA2P7, KCNN2, QPRT, SIX5, DCHS1,
ELFN1, FBN2, CD1A, NOTCH1, RNF44, DRD5, KCNJ4, IL3RA, MAPK4, TRIML2, ZMYM3, TBKBP1, IMPDH1P10, COL11A2, PDZK1, DNAJB2, SNRPN, CLCN6, USP22, FNDC9, RP11-720N19.1, AC010980.2, ZCCHC3, APBB1, PRRC2B,
GLOD5, MYBPC3, GPR37, MAPK8IP3, CASZ1, RP11-309L24.6, MKRN1, RP11-616M22.9, TMC6, EPB41L3, CASKIN1, ZNF219, SMIM10L2B, PTOV1, PRDM16, KCNH2, OGDHL, NTN3, WNT11, GREB1, ZSCAN1, TBX20, EFNA1, PRICKLE4, KDM3B,
MMP25, KRT18P16, ZNF74, MFAP1P1, SMAD6, BCRP3, CASKIN2, C1QTNF4, FGF10, SSTR3, KMT5C, ZNF704, ATG4B, GBA2, PNMA3, RAB17, MMP15, GCK, EHMT2, JPH3, RTN4RL1, PATZ1, ARID1A, AMYP1, BAHD1,
HSPA1L, RP11-434D2.11, CACNB2, FHOD3, C22orf31, NAA40, STX16-NPEPL1, PYGO2, SSPOP, KIF26A, EPHB3, ZNF211, PLEKHO1, PRKAR1B, ASCL1, GALNT9, PRSS55, IGBP1P4, DENND5B, UNC5CL, BTN1A1, CLCNKA, SEPTIN5, PUDPP3, PCDHB15,
RP11-358N4.6, NISCH, ISYNA1, EZR, ZNF608, ZFTA, PHC1, GATA4, CCDC85C, KRTAP19-5, NUMA1, STIP1, ARHGAP44, HIF3A, MAGEF1, PNOC, ARRDC1, EHD4, TMEM121B, TSPAN12, ADGRL3, TSPAN18, GCOM1, MYCN, CACNA1B
